Rheumatoid arthritis
Homo sapiens, miEAA, KEGG mature

microRNAs (826):
hsa-miR-301a-3p, hsa-miR-196a-5p, hsa-miR-887-3p, hsa-miR-9500, hsa-miR-6838-5p, hsa-miR-3161, hsa-miR-451a, hsa-miR-423-3p, hsa-miR-708-5p, hsa-miR-4742-3p, hsa-miR-576-5p, hsa-miR-548ah-5p, hsa-miR-1267, hsa-miR-495-3p, hsa-miR-181d-5p, hsa-miR-29b-1-5p, hsa-miR-296-5p, hsa-miR-5196-5p, hsa-miR-8083, hsa-miR-185-5p, hsa-miR-6825-3p, hsa-miR-6801-5p, hsa-miR-302a-5p, hsa-miR-567, hsa-miR-6879-5p,
hsa-miR-3913-5p, hsa-miR-100-3p, hsa-miR-92a-3p, hsa-miR-3150b-5p, hsa-miR-3139, hsa-miR-4724-5p, hsa-miR-5009-5p, hsa-miR-296-3p, hsa-miR-1237-5p, hsa-miR-330-3p, hsa-miR-7106-5p, hsa-miR-204-5p, hsa-miR-297, hsa-miR-183-5p, hsa-miR-548aj-5p, hsa-miR-342-3p, hsa-miR-148b-3p, hsa-miR-4764-3p, hsa-miR-7162-5p, hsa-miR-4739, hsa-miR-3065-5p, hsa-miR-454-3p, hsa-miR-26a-5p, hsa-miR-3617-5p, hsa-miR-3622b-5p,
hsa-miR-6859-3p, hsa-miR-576-3p, hsa-miR-6826-3p, hsa-miR-4685-3p, hsa-miR-6844, hsa-miR-18a-5p, hsa-miR-338-3p, hsa-miR-143-3p, hsa-miR-28-5p, hsa-miR-6728-3p, hsa-let-7f-5p, hsa-miR-6133, hsa-miR-519e-3p, hsa-miR-502-5p, hsa-miR-3915, hsa-miR-1292-3p, hsa-miR-302c-3p, hsa-miR-5589-5p, hsa-miR-6849-3p, hsa-miR-3662, hsa-miR-4659b-3p, hsa-miR-4756-3p, hsa-miR-1224-5p, hsa-miR-1260b, hsa-miR-27b-3p,
hsa-miR-1286, hsa-miR-190a-3p, hsa-miR-4766-5p, hsa-miR-6779-5p, hsa-miR-5685, hsa-miR-1470, hsa-miR-128-3p, hsa-miR-200a-3p, hsa-miR-3178, hsa-miR-203a-3p, hsa-miR-33b-3p, hsa-miR-7111-3p, hsa-miR-301b-3p, hsa-miR-6849-5p, hsa-miR-603, hsa-miR-760, hsa-miR-4644, hsa-miR-149-5p, hsa-miR-4768-3p, hsa-miR-3685, hsa-miR-6878-3p, hsa-miR-4287, hsa-miR-4423-3p, hsa-miR-1247-3p, hsa-miR-3910,
hsa-miR-181c-5p, hsa-miR-6760-5p, hsa-miR-140-3p, hsa-let-7c-5p, hsa-miR-5696, hsa-miR-3612, hsa-miR-5003-5p, hsa-miR-132-3p, hsa-miR-376c-5p, hsa-miR-4709-3p, hsa-miR-92a-1-5p, hsa-miR-30c-1-3p, hsa-miR-1-5p, hsa-miR-4786-5p, hsa-miR-6721-5p, hsa-miR-6797-5p, hsa-miR-1914-3p, hsa-miR-513b-3p, hsa-miR-373-3p, hsa-miR-3691-5p, hsa-miR-4783-5p, hsa-miR-3609, hsa-miR-301a-5p, hsa-miR-3133, hsa-miR-744-5p,
hsa-miR-6807-5p, hsa-miR-6848-3p, hsa-miR-5192, hsa-miR-5690, hsa-miR-3156-5p, hsa-miR-4649-3p, hsa-miR-4715-3p, hsa-miR-4693-3p, hsa-miR-532-5p, hsa-miR-937-5p, hsa-miR-369-3p, hsa-miR-19a-3p, hsa-miR-138-5p, hsa-miR-6124, hsa-miR-4488, hsa-miR-4704-5p, hsa-miR-3160-5p, hsa-miR-6883-5p, hsa-miR-3135b, hsa-miR-1276, hsa-miR-371b-3p, hsa-miR-6886-3p, hsa-miR-134-5p, hsa-miR-372-3p, hsa-miR-1294,
hsa-miR-130b-3p, hsa-miR-362-3p, hsa-miR-6809-5p, hsa-miR-4755-5p, hsa-miR-6077, hsa-miR-5193, hsa-miR-6872-3p, hsa-miR-17-5p, hsa-miR-4464, hsa-miR-34b-3p, hsa-miR-130a-3p, hsa-miR-6854-3p, hsa-miR-139-5p, hsa-miR-6508-3p, hsa-miR-548an, hsa-miR-6867-5p, hsa-miR-4747-5p, hsa-miR-542-3p, hsa-miR-6130, hsa-miR-3675-3p, hsa-miR-4694-3p, hsa-miR-4695-5p, hsa-miR-3926, hsa-miR-497-3p, hsa-miR-6884-5p,
hsa-miR-1304-5p, hsa-miR-6766-5p, hsa-miR-223-3p, hsa-miR-3978, hsa-miR-6863, hsa-miR-100-5p, hsa-miR-205-5p, hsa-miR-640, hsa-miR-3924, hsa-miR-590-3p, hsa-miR-423-5p, hsa-miR-548az-3p, hsa-miR-30b-5p, hsa-miR-124-5p, hsa-miR-7154-3p, hsa-miR-378b, hsa-miR-6512-3p, hsa-miR-136-5p, hsa-miR-3186-3p, hsa-miR-301b-5p, hsa-miR-6511a-5p, hsa-miR-202-5p, hsa-miR-18a-3p, hsa-miR-633, hsa-miR-548ar-3p,
hsa-miR-222-3p, hsa-miR-153-5p, hsa-miR-6499-3p, hsa-miR-526b-5p, hsa-miR-23a-5p, hsa-miR-191-5p, hsa-miR-6798-3p, hsa-miR-155-3p, hsa-miR-378e, hsa-miR-675-5p, hsa-miR-34c-5p, hsa-miR-4770, hsa-miR-1250-3p, hsa-miR-6788-5p, hsa-miR-3942-3p, hsa-miR-4761-3p, hsa-miR-92b-3p, hsa-miR-499a-3p, hsa-miR-7847-3p, hsa-miR-3934-5p, hsa-miR-125a-3p, hsa-miR-4500, hsa-miR-568, hsa-miR-30d-5p, hsa-miR-4496,
hsa-miR-4727-3p, hsa-miR-6875-5p, hsa-miR-375-3p, hsa-miR-30a-5p, hsa-let-7i-5p, hsa-miR-199a-5p, hsa-miR-663a, hsa-miR-4653-5p, hsa-miR-3155a, hsa-miR-1910-3p, hsa-miR-4328, hsa-miR-4524b-5p, hsa-miR-376b-5p, hsa-miR-126-5p, hsa-miR-520a-3p, hsa-miR-3919, hsa-miR-27b-5p, hsa-miR-6869-5p, hsa-miR-7843-5p, hsa-miR-4306, hsa-miR-6771-3p, hsa-miR-4466, hsa-miR-3189-3p, hsa-miR-6072, hsa-let-7b-5p,
hsa-miR-3679-3p, hsa-miR-4433a-5p, hsa-miR-665, hsa-miR-3942-5p, hsa-miR-192-5p, hsa-miR-150-5p, hsa-miR-6748-5p, hsa-miR-214-3p, hsa-miR-374b-3p, hsa-miR-6753-3p, hsa-miR-4752, hsa-miR-186-3p, hsa-miR-766-5p, hsa-miR-1260a, hsa-miR-5692c, hsa-miR-181b-5p, hsa-miR-1207-5p, hsa-miR-16-1-3p, hsa-miR-548a-3p, hsa-miR-4506, hsa-miR-6853-5p, hsa-miR-155-5p, hsa-miR-6735-5p, hsa-let-7d-5p, hsa-miR-4317,
hsa-miR-770-5p, hsa-miR-4673, hsa-miR-503-5p, hsa-miR-3941, hsa-miR-660-3p, hsa-miR-548f-3p, hsa-miR-8056, hsa-miR-29a-3p, hsa-miR-6895-5p, hsa-miR-6799-5p, hsa-miR-1283, hsa-miR-3622a-5p, hsa-miR-650, hsa-miR-8057, hsa-miR-4688, hsa-miR-4480, hsa-miR-6822-3p, hsa-miR-1262, hsa-miR-518a-5p, hsa-miR-670-5p, hsa-miR-505-3p, hsa-miR-4698, hsa-miR-196b-3p, hsa-miR-19b-2-5p, hsa-miR-3125,
hsa-miR-512-3p, hsa-miR-891a-3p, hsa-miR-4458, hsa-let-7g-5p, hsa-miR-24-3p, hsa-miR-19b-1-5p, hsa-miR-1226-5p, hsa-miR-10a-3p, hsa-miR-935, hsa-miR-5008-5p, hsa-miR-4798-5p, hsa-miR-3690, hsa-miR-6500-3p, hsa-miR-6827-5p, hsa-miR-335-3p, hsa-miR-6821-3p, hsa-miR-6870-3p, hsa-miR-6846-5p, hsa-miR-212-5p, hsa-miR-4524a-5p, hsa-miR-4756-5p, hsa-let-7a-5p, hsa-miR-4701-3p, hsa-miR-98-5p, hsa-miR-486-3p,
hsa-miR-3130-3p, hsa-miR-199a-3p, hsa-miR-7-5p, hsa-miR-598-5p, hsa-miR-582-5p, hsa-miR-664b-3p, hsa-miR-105-5p, hsa-miR-6769b-5p, hsa-miR-623, hsa-miR-548x-5p, hsa-miR-3529-3p, hsa-miR-146a-5p, hsa-miR-5688, hsa-miR-3674, hsa-miR-421, hsa-miR-942-5p, hsa-miR-4775, hsa-miR-6878-5p, hsa-miR-3163, hsa-miR-548g-3p, hsa-miR-184, hsa-miR-7160-5p, hsa-miR-1273h-5p, hsa-miR-2681-5p, hsa-miR-3613-3p,
hsa-miR-2276-5p, hsa-miR-4729, hsa-miR-548aw, hsa-miR-548aa, hsa-miR-320e, hsa-miR-1236-5p, hsa-miR-4778-5p, hsa-miR-6501-3p, hsa-miR-548l, hsa-miR-6743-5p, hsa-miR-149-3p, hsa-miR-3689b-3p, hsa-miR-3124-3p, hsa-miR-383-5p, hsa-miR-19a-5p, hsa-miR-26b-5p, hsa-miR-7704, hsa-miR-3678-3p, hsa-miR-510-3p, hsa-miR-6720-5p, hsa-miR-378d, hsa-miR-206, hsa-miR-205-3p, hsa-miR-504-5p, hsa-miR-148a-5p,
hsa-miR-3191-5p, hsa-miR-8058, hsa-miR-324-3p, hsa-miR-3691-3p, hsa-miR-6851-3p, hsa-miR-302d-3p, hsa-miR-6736-5p, hsa-miR-8085, hsa-miR-484, hsa-miR-490-5p, hsa-miR-3156-3p, hsa-miR-455-3p, hsa-miR-8084, hsa-miR-186-5p, hsa-miR-4755-3p, hsa-miR-4645-5p, hsa-miR-4753-3p, hsa-miR-519a-3p, hsa-miR-6816-3p, hsa-miR-1252-3p, hsa-miR-8081, hsa-miR-377-3p, hsa-miR-497-5p, hsa-miR-4292, hsa-miR-422a,
hsa-miR-548ap-3p, hsa-miR-4671-3p, hsa-miR-6734-5p, hsa-miR-6885-3p, hsa-miR-5196-3p, hsa-miR-3177-3p, hsa-miR-6892-3p, hsa-miR-215-5p, hsa-miR-33b-5p, hsa-miR-4731-5p, hsa-miR-511-5p, hsa-miR-6759-5p, hsa-miR-8061, hsa-miR-193a-3p, hsa-miR-548az-5p, hsa-miR-4668-3p, hsa-miR-6516-5p, hsa-miR-764, hsa-miR-5692b, hsa-miR-5091, hsa-miR-4301, hsa-miR-7-1-3p, hsa-miR-516b-3p, hsa-miR-1293, hsa-miR-2467-3p,
hsa-let-7g-3p, hsa-miR-378h, hsa-miR-3200-3p, hsa-miR-3150a-5p, hsa-miR-4697-5p, hsa-miR-195-3p, hsa-miR-3614-5p, hsa-miR-4719, hsa-miR-590-5p, hsa-miR-6815-5p, hsa-miR-4433b-5p, hsa-miR-126-3p, hsa-miR-378c, hsa-miR-204-3p, hsa-miR-769-3p, hsa-miR-485-5p, hsa-miR-4434, hsa-miR-548s, hsa-miR-4733-3p, hsa-miR-3065-3p, hsa-miR-4804-3p, hsa-miR-6777-3p, hsa-miR-630, hsa-miR-6502-3p, hsa-miR-450a-1-3p,
hsa-miR-1253, hsa-miR-211-5p, hsa-miR-4523, hsa-miR-124-3p, hsa-miR-634, hsa-miR-16-2-3p, hsa-miR-320a-3p, hsa-miR-4635, hsa-miR-718, hsa-miR-4510, hsa-miR-384, hsa-miR-513a-3p, hsa-miR-377-5p, hsa-miR-32-5p, hsa-miR-6873-5p, hsa-miR-7161-5p, hsa-miR-219b-3p, hsa-miR-5194, hsa-miR-6875-3p, hsa-miR-558, hsa-miR-141-5p, hsa-miR-3140-5p, hsa-miR-4765, hsa-miR-4425, hsa-miR-429,
hsa-miR-4789-5p, hsa-miR-519d-3p, hsa-miR-216b-5p, hsa-miR-3681-5p, hsa-miR-589-5p, hsa-miR-6515-5p, hsa-miR-3666, hsa-miR-5694, hsa-miR-4252, hsa-miR-101-5p, hsa-miR-1249-5p, hsa-miR-30c-2-3p, hsa-miR-7152-3p, hsa-miR-4257, hsa-miR-371a-3p, hsa-miR-496, hsa-miR-4797-5p, hsa-miR-302f, hsa-miR-873-3p, hsa-miR-451b, hsa-miR-23a-3p, hsa-miR-8063, hsa-miR-142-5p, hsa-miR-4662b, hsa-miR-6780a-5p,
hsa-miR-6859-5p, hsa-miR-4511, hsa-miR-107, hsa-miR-3190-5p, hsa-miR-520b-3p, hsa-miR-6848-5p, hsa-miR-570-3p, hsa-miR-378i, hsa-miR-122-5p, hsa-miR-1321, hsa-miR-513c-3p, hsa-miR-564, hsa-miR-378a-5p, hsa-miR-5703, hsa-miR-548e-5p, hsa-miR-9-5p, hsa-miR-19b-3p, hsa-miR-3158-5p, hsa-miR-3689c, hsa-miR-4760-5p, hsa-miR-4531, hsa-miR-4311, hsa-miR-4436b-3p, hsa-miR-887-5p, hsa-miR-4516,
hsa-miR-499b-3p, hsa-miR-579-3p, hsa-miR-374a-5p, hsa-miR-6873-3p, hsa-miR-4632-5p, hsa-miR-195-5p, hsa-miR-6770-5p, hsa-miR-6746-5p, hsa-miR-146b-5p, hsa-miR-6833-3p, hsa-miR-8485, hsa-miR-4738-3p, hsa-let-7e-5p, hsa-miR-515-3p, hsa-miR-519c-3p, hsa-miR-1248, hsa-miR-21-5p, hsa-miR-7844-5p, hsa-miR-299-3p, hsa-miR-6791-5p, hsa-miR-299-5p, hsa-miR-30b-3p, hsa-miR-4793-5p, hsa-miR-4436a, hsa-miR-197-3p,
hsa-miR-424-5p, hsa-miR-4446-5p, hsa-miR-3148, hsa-miR-346, hsa-miR-4438, hsa-miR-4722-5p, hsa-miR-4517, hsa-miR-5189-3p, hsa-miR-4284, hsa-miR-194-5p, hsa-miR-1-3p, hsa-miR-4748, hsa-miR-129-5p, hsa-miR-378a-3p, hsa-miR-29c-3p, hsa-miR-449b-5p, hsa-miR-6765-3p, hsa-miR-520c-3p, hsa-miR-577, hsa-miR-10a-5p, hsa-miR-138-1-3p, hsa-miR-651-3p, hsa-miR-374c-5p, hsa-miR-6756-5p, hsa-miR-6127,
hsa-miR-3916, hsa-miR-17-3p, hsa-miR-552-5p, hsa-miR-449a, hsa-miR-4667-3p, hsa-miR-513b-5p, hsa-miR-144-3p, hsa-miR-6738-5p, hsa-miR-3658, hsa-miR-1208, hsa-miR-3689a-3p, hsa-miR-4643, hsa-miR-5681b, hsa-miR-6740-3p, hsa-miR-6881-3p, hsa-miR-3681-3p, hsa-miR-30a-3p, hsa-miR-548g-5p, hsa-miR-20a-5p, hsa-miR-4305, hsa-miR-4646-5p, hsa-miR-6894-5p, hsa-miR-5187-3p, hsa-miR-137-3p, hsa-miR-6790-3p,
hsa-miR-655-3p, hsa-miR-6846-3p, hsa-miR-4744, hsa-miR-30e-5p, hsa-miR-942-3p, hsa-miR-30d-3p, hsa-miR-218-5p, hsa-miR-5089-5p, hsa-miR-1256, hsa-miR-6745, hsa-miR-642a-5p, hsa-miR-2467-5p, hsa-miR-5586-3p, hsa-miR-145-5p, hsa-miR-6769a-5p, hsa-miR-181b-2-3p, hsa-miR-6761-5p, hsa-miR-95-5p, hsa-miR-6088, hsa-miR-4537, hsa-miR-6891-3p, hsa-miR-4473, hsa-miR-187-5p, hsa-miR-379-5p, hsa-miR-3147,
hsa-miR-3160-3p, hsa-miR-1236-3p, hsa-miR-302e, hsa-miR-20a-3p, hsa-miR-33a-5p, hsa-miR-520e-3p, hsa-miR-574-3p, hsa-miR-93-3p, hsa-miR-3188, hsa-miR-6865-3p, hsa-miR-548f-5p, hsa-miR-3928-3p, hsa-miR-4251, hsa-miR-4497, hsa-miR-4295, hsa-miR-6858-5p, hsa-miR-4735-5p, hsa-miR-5006-3p, hsa-miR-1255a, hsa-miR-4726-5p, hsa-miR-6129, hsa-miR-409-3p, hsa-miR-6504-3p, hsa-miR-187-3p, hsa-miR-519b-3p,
hsa-miR-5682, hsa-miR-6086, hsa-miR-3975, hsa-miR-3064-3p, hsa-miR-329-3p, hsa-miR-5580-5p, hsa-miR-627-3p, hsa-miR-7151-3p, hsa-miR-5000-3p, hsa-miR-4789-3p, hsa-miR-526b-3p, hsa-miR-23b-5p, hsa-miR-181a-5p, hsa-miR-548v, hsa-miR-543, hsa-miR-4279, hsa-miR-6771-5p, hsa-miR-133a-3p, hsa-miR-374b-5p, hsa-miR-1827, hsa-miR-4426, hsa-miR-221-3p, hsa-miR-6506-5p, hsa-miR-15b-5p, hsa-miR-363-5p,
hsa-miR-5581-3p, hsa-miR-3184-5p, hsa-miR-3646, hsa-miR-6732-3p, hsa-miR-5739, hsa-miR-323b-3p, hsa-miR-4728-5p, hsa-miR-196b-5p, hsa-miR-29b-3p, hsa-miR-22-5p, hsa-miR-574-5p, hsa-miR-130b-5p, hsa-miR-520d-3p, hsa-miR-8080, hsa-miR-1255b-5p, hsa-miR-140-5p, hsa-miR-106b-5p, hsa-miR-302a-3p, hsa-miR-4530, hsa-miR-4640-5p, hsa-miR-101-3p, hsa-miR-410-3p, hsa-miR-6793-5p, hsa-miR-4652-3p, hsa-miR-641,
hsa-miR-4659a-3p, hsa-miR-6513-5p, hsa-miR-765, hsa-miR-142-3p, hsa-miR-200c-3p, hsa-miR-877-3p, hsa-miR-578, hsa-miR-548u, hsa-miR-448, hsa-miR-5584-3p, hsa-miR-619-3p, hsa-miR-6871-3p, hsa-miR-4690-3p, hsa-miR-3155b, hsa-miR-5087, hsa-miR-141-3p, hsa-miR-583, hsa-miR-8055, hsa-miR-616-3p, hsa-miR-7114-5p, hsa-miR-4768-5p, hsa-miR-4708-3p, hsa-miR-378f, hsa-miR-15a-5p, hsa-miR-1228-3p,
hsa-miR-361-5p, hsa-miR-1468-3p, hsa-miR-7977, hsa-miR-3692-5p, hsa-miR-4703-5p, hsa-miR-3655, hsa-miR-1183, hsa-miR-7107-5p, hsa-miR-5582-3p, hsa-miR-154-5p, hsa-miR-656-3p, hsa-miR-4483, hsa-miR-6780a-3p, hsa-miR-3921, hsa-miR-93-5p, hsa-miR-6731-5p, hsa-miR-30e-3p, hsa-miR-6512-5p, hsa-miR-520g-3p, hsa-miR-619-5p, hsa-miR-6785-5p, hsa-miR-548m, hsa-miR-548t-3p, hsa-miR-6809-3p, hsa-miR-601,
hsa-miR-4316, hsa-miR-493-5p, hsa-miR-335-5p, hsa-miR-30c-5p, hsa-miR-3606-3p, hsa-miR-6843-3p, hsa-miR-1915-3p, hsa-miR-3126-5p, hsa-miR-34a-5p, hsa-miR-4647, hsa-miR-6165, hsa-miR-6764-5p, hsa-miR-4677-3p, hsa-miR-367-5p, hsa-miR-4329, hsa-miR-4689, hsa-miR-6840-3p, hsa-miR-20b-5p, hsa-miR-452-5p, hsa-miR-6732-5p, hsa-miR-7107-3p, hsa-miR-6740-5p, hsa-miR-4263, hsa-miR-3122, hsa-miR-146a-3p,
hsa-miR-4487, hsa-miR-16-5p, hsa-miR-7-2-3p, hsa-miR-4726-3p, hsa-miR-1237-3p, hsa-miR-147a, hsa-miR-302b-3p, hsa-miR-6817-3p, hsa-miR-148a-3p, hsa-miR-769-5p, hsa-miR-4708-5p, hsa-miR-631, hsa-miR-152-3p, hsa-miR-125a-5p, hsa-miR-106a-5p, hsa-miR-6082, hsa-miR-520h, hsa-miR-544a, hsa-miR-6868-3p, hsa-miR-646, hsa-miR-5692a, hsa-miR-1277-5p, hsa-miR-548t-5p, hsa-miR-1234-3p, hsa-miR-31-5p,
hsa-miR-125b-5p, hsa-miR-6071, hsa-miR-3661, hsa-miR-6760-3p, hsa-miR-202-3p, hsa-miR-548e-3p, hsa-miR-383-3p, hsa-miR-466, hsa-miR-627-5p, hsa-miR-516a-3p, hsa-miR-3175, hsa-miR-6865-5p, hsa-miR-548n, hsa-miR-5011-5p, hsa-miR-365a-3p, hsa-miR-216a-3p, hsa-miR-548c-3p, hsa-miR-6832-3p, hsa-miR-188-3p, hsa-miR-4720-3p, hsa-miR-5089-3p, hsa-miR-5586-5p, hsa-miR-200b-3p, hsa-miR-4754, hsa-miR-7110-3p,
hsa-miR-27a-3p
